# prostaglandin-endoperoxide synthase activity

Organism: Rattus norvegicus
Source: Gene Ontology annotations
Aspect: molecular function
Evidence codes: IBA biological aspect of ancestor; IDA direct assay; IEA electronic annotation; ISO sequence orthology; ISS sequence or structural similarity

Catalysis of the reaction: (5Z,8Z,11Z,14Z)-eicosatetraenoate + AH2 + 2 O2 = A + H2O + prostaglandin H2.

Genes annotated directly (3):
- Cthrc1 (collagen triple helix repeat containing 1): enables, IBA
- Ptgs1 (prostaglandin-endoperoxide synthase 1): enables, IEA; ISS; IBA; ISO
- Ptgs2 (prostaglandin-endoperoxide synthase 2): enables, IDA PMID:8203528; IEA; ISS; IBA; 1 more

Identifier: GO:0004666
Parent terms: is a oxidoreductase activity, acting on paired donors, with incorporation or reduction of molecular oxygen
